# CysB-3 iModulon

Organism: Pseudomonas aeruginosa PAO1
Source: iModulonDB, dataset precise411
Method: independent component analysis of an RNA expression compendium
Expression variance explained: 0.35%

Member genes:
- cysA (PA0280): sulfate.thiosulfate ABC transporter ATP-binding protein CysA [Inorganic ion transport and metabolism]
- cysW (PA0281): sulfate transporter CysW [Inorganic ion transport and metabolism]
- cysT (PA0282): sulfate transporter CysT [Inorganic ion transport and metabolism]
- sbp (PA0283): sulfate-binding protein [Inorganic ion transport and metabolism]
- PA1837: hypothetical protein [Function unknown]
- cysI (PA1838): sulfite reductase [Energy production and conversion]
- PA2202: amino acid permease [Intracellular trafficking, secretion, and vesicular transport]
- PA2203: amino acid permease [Inorganic ion transport and metabolism]
- PA2204: ABC transporter [Amino acid transport and metabolism]
- PA2310: hypothetical protein [Secondary metabolites biosynthesis, transport, and catabolism]
- PA2481: hypothetical protein [Energy production and conversion]
- PA2482: cytochrome C [Energy production and conversion]
- cysN (PA4442): bifunctional sulfate adenylyltransferase subunit 1/adenylylsulfate kinase [Coenzyme transport and metabolism]
- cysD (PA4443): sulfate adenylyltransferase subunit 2 [Coenzyme transport and metabolism]
- PA5024: hypothetical protein [Function unknown]

Regulator: YdfF
Function: ABC transporter (Sulphur metabolism)
Category: Metal Homeostasis
Overlap with the known regulon: precision 20%, recall 100%
